Organism: Homo sapiens
Source: Human Phenotype Ontology gene annotations

Genes with this phenotype in their diseases (1):
- TBX5 (T-box transcription factor 5): Holt-Oram syndrome (OMIM:142900, 1/1)

Further genes annotated to more specific terms (4):
- IFT140 (intraflagellar transport 140)
- NSDHL (NAD(P) dependent 3-beta-hydroxysteroid dehydrogenase NSDHL)
- BMPR1B (bone morphogenetic protein receptor type 1B)
- FIG4 (FIG4 phosphoinositide 5-phosphatase)

Phenotype: Aplasia of the 2nd finger
Absent 2nd (index) finger.
Identifier: HP:0009535
Synonyms: Absent index finger; Absent index finger phalanges; Aplasia of the index finger
Parent terms: is a Aplasia/Hypoplasia of the 2nd finger; is a Finger aplasia
Child terms with annotated genes: Aplasia of the distal phalanx of the 2nd finger (2); Absent middle phalanx of 2nd finger (3); Aplasia of the proximal phalanx of the 2nd finger (1)
